Organism: Macaca mulatta
Source: Gene Ontology annotations
Aspect: cellular component
Evidence codes: IBA biological aspect of ancestor; IEA electronic annotation

Genes annotated directly (1):
- EIF2S1: part of, IBA

Genes annotated directly: part of, IEA (14):
EIF3E, EIF3I, EIF3F, LOC705696, EIF3H, EIF3B, EIF3A, EIF1AX, EIF3M, EIF3G, EIF3K, EIF3D, EIF3L, EIF3J

GO term: eukaryotic 48S preinitiation complex
The protein-ribosome-tRNA complex that has just recognized the start codon of a capped mRNA. It is composed of the small ribosomal subunit, eukaryote initiation factors (eIF) eIF3 complex, eIF1, eIF1A, eIF2-GDP, eIF4 complex and initiatior-methionine-tRNA. Recognition of the start codon triggers downstream steps in the pathway, including eIF1 dissociation; Pi release from eIF2; and conversion to the closed, scanning-arrested conformation of the PIC.
Identifier: GO:0033290
Synonyms: eukaryotic 48S pre-initiation complex
Parent terms: is a cytosolic translation preinitiation complex
